# RNA polymerase III preinitiation complex assembly

Organism: Mus musculus
Source: Gene Ontology annotations
Aspect: biological process
Evidence codes: IBA biological aspect of ancestor

The formation of a large multiprotein-DNA complex that self-assembles on a tRNA gene through the sequential recruitment of the general initiation factors that compose the preinitiation complex (PIC), (which includes BDP1, BRF1, TBP, TFIIIC in human). The PIC engages RNA polymerase III on its DNA template strand and sparks polymerization of the first few RNA nucleotides.

Genes annotated directly (1):
- Bdp1 (B double prime 1, subunit of RNA polymerase III transcription initiation factor IIIB): involved in, IBA

Identifier: GO:0070898
Synonyms: RNA polymerase III transcription PIC biosynthesis; RNA polymerase III transcription PIC formation; RNA polymerase III transcriptional preinitiation complex assembly; RNA polymerase III transcriptional preinitiation complex formation
Parent terms: is a transcription preinitiation complex assembly; part of transcription initiation at RNA polymerase III promoter
